microRNA set: Nucks1
Species: Mus musculus
Database: miEAA, TransmiR Transcription factors precursor

microRNAs (1):
mmu-mir-6236
